Organism: Homo sapiens
Source: Probes & Drugs

Targets (5):
- CYP2D6 (cytochrome P450 family 2 subfamily D member 6 (gene/pseudogene)): biochemical pActivity 4.67
- KAT6A (lysine acetyltransferase 6A): biochemical pActivity 7.52
- KAT5 (lysine acetyltransferase 5): biochemical pActivity 5.84
- KAT7 (lysine acetyltransferase 7): biochemical pActivity 6.12
- KAT6B (lysine acetyltransferase 6B): biochemical pActivity 5.08

Compound: MOZ-IN-3
